Organism: Mus musculus
Source: Gene Ontology annotations
Aspect: biological process
Evidence codes: IEA electronic annotation; ISO sequence orthology; ISS sequence or structural similarity

Genes annotated directly (10):
- Pex1 (peroxisomal biogenesis factor 1): acts upstream of or within, ISO | involved in, ISS; IEA; ISO
- Pex10 (peroxisomal biogenesis factor 10): acts upstream of or within, ISO | involved in, IEA; ISO
- Pex12 (peroxisomal biogenesis factor 12): acts upstream of or within, ISO | involved in, IEA; ISO
- Pex13 (peroxisomal biogenesis factor 13): acts upstream of or within, ISO
- Pex14 (peroxisomal biogenesis factor 14): acts upstream of or within, ISO
- Pex2 (peroxisomal biogenesis factor 2): acts upstream of or within, ISO | involved in, ISS; ISO
- Pex26 (peroxisomal biogenesis factor 26): acts upstream of or within, ISO
- Pex5 (peroxisomal biogenesis factor 5): acts upstream of or within, ISO | involved in, ISS; ISO
- Pex6 (peroxisomal biogenesis factor 6): acts upstream of or within, ISO | involved in, ISS; IEA; ISO
- Usp9x (ubiquitin specific peptidase 9, X chromosome): involved in, ISS; ISO

GO term: protein import into peroxisome matrix, receptor recycling
The process in which peroxisome targeting sequence receptors dissociates from cargo proteins and are returned to the cytosol.
Identifier: GO:0016562
Synonyms: peroxisome matrix protein import, receptor recycling; protein transport into peroxisome matrix, receptor recycling; receptor recycling during peroxisome matrix protein import; receptor recycling during protein import into peroxisome matrix; receptor recycling during protein transport into peroxisome matrix
Parent terms: is a receptor recycling; part of protein import into peroxisome matrix
